RNA processing (GO:0006396)
Drosophila melanogaster, FlyEnrichr library GO Biological Process GeneRIF Predicted zscore

Set type: genes predicted for the term from their co-expression with genes already linked to it

Genes (40):
- Klp61F (Kinesin-like protein at 61F)
- BubR1 (Bub1-related kinase)
- sti (sticky)
- Spc105R (Spc105-related)
- feo (fascetto)
- Myb (Myb oncogene-like)
- koi (klaroid)
- cmet (CENP-meta)
- Dis3 (Dis3)
- Arf1 (ADP ribosylation factor 1)
- SMC1 (Structural maintenance of chromosomes 1)
- nesd (nessun dorma)
- krimp (krimper)
- pav (pavarotti)
- PolG1 (DNA polymerase gamma subunit 1)
- emb (embargoed)
- Nup98-96 (Nucleoporin 98-96kD)
- Cul4 (Cullin 4)
- Eb1 (Eb1)
- Iswi (Imitation SWI)
- Vang (Van Gogh)
- mei-41 (meiotic 41)
- Sym (Symplekin)
- Cap-D2 (CAP-D2 condensin subunit)
- Ku80 (Ku80)
- mst (misato)
- cpb (capping protein beta)
- ncd (non-claret disjunctional)
- Septin2 (Septin 2)
- Akap200 (A kinase anchor protein 200)
- Nup214 (Nucleoporin 214kD)
- Ge-1 (Ge-1)
- TER94 (Transitional endoplasmic reticulum 94)
- rod (rough deal)
- AGO2 (Argonaute 2)
- vimar (visceral mesodermal armadillo-repeats)
- scra (scraps)
- AlaRS (Alanyl-tRNA synthetase)
- Nup154 (Nucleoporin 154kD)
- XNP (XNP)
